Organism: Rattus norvegicus
Source: PathWhiz, Enrichment Map gene sets
Note: members projected from human orthologs

Genes (15):
- Amdhd2 (amidohydrolase domain containing 2)
- Chit1 (chitinase 1)
- Cmas (cytidine monophosphate N-acetylneuraminic acid synthetase)
- Gfpt1 (glutamine fructose-6-phosphate transaminase 1)
- Gne (glucosamine (UDP-N-acetyl)-2-epimerase/N-acetylmannosamine kinase)
- Gnpnat1 (glucosamine-phosphate N-acetyltransferase 1)
- Hexa (hexosaminidase subunit alpha)
- Nagk (N-acetylglucosamine kinase)
- Nanp (N-acetylneuraminic acid phosphatase)
- Nans (N-acetylneuraminate synthase)
- Npl (N-acetylneuraminate pyruvate lyase)
- Pgm3 (phosphoglucomutase 3)
- Renbp (renin binding protein)
- Slc17a5 (solute carrier family 17 member 5)
- Uap1 (UDP-N-acetylglucosamine pyrophosphorylase 1)

Pathway: Tay-Sachs Disease
Identifier: PW000215
